Organism: Homo sapiens
Source: Harmonizome dataset GO Biological Process Annotations 2025
Set type: biological process
Association: gene-biological process associations from curated gene annotations
Measurement: association by literature curation

Genes (8):
- CHST1 (carbohydrate sulfotransferase 1)
- CHST7 (carbohydrate sulfotransferase 7)
- DDX18 (DEAD-box helicase 18)
- EXT1 (exostosin glycosyltransferase 1)
- EXT2 (exostosin glycosyltransferase 2)
- FUT9 (fucosyltransferase 9)
- HAS2 (hyaluronan synthase 2)
- HAS3 (hyaluronan synthase 3)

Gene list: polysaccharide metabolic process
The chemical reactions and pathways involving a polysaccharide, a polymer of many (typically more than 10) monosaccharide residues linked glycosidically. (Gene Ontology, GO_0005976)
Link: http://amigo.geneontology.org/amigo/term/GO:0005976
